# positive regulation of polynucleotide adenylyltransferase activity

Organism: Homo sapiens
Source: Gene Ontology annotations
Aspect: biological process
Evidence codes: ISS sequence or structural similarity

Any process that activates or increases the frequency, rate or extent of polynucleotide adenylyltransferase activity.

Genes annotated directly (1):
- PABPN1 (poly(A) binding protein nuclear 1): involved in, ISS

Identifier: GO:1904247
Synonyms: positive regulation of adenosine triphosphate:ribonucleic acid adenylyltransferase activity; positive regulation of AMP polynucleotidylexotransferase activity; positive regulation of ATP-polynucleotide adenylyltransferase activity; positive regulation of ATP:polynucleotide adenylyltransferase activity; positive regulation of ATP:polynucleotidylexotransferase activity; positive regulation of NTP polymerase activity
Parent terms: is a positive regulation of catalytic activity; is a regulation of transferase activity
